BL5711 (AZI1)
Homo sapiens, Harmonizome dataset NURSA Protein Complexes

Set type: protein complex
Association: protein-protein complex associations by identification of protein in complex recovered using IP-MS
Measurement: protein complex by immuno-precipitation followed by mass spectrometry

Genes (94):
BPTF, BACC1, DDX20, EIF4A2, MYH9, RAD18, TUBA3E, ACTG2, PCM1, RPL13, SRRM2, HSPA5, NUCLEOLIN, FBXO28, CLTC, HNRNPK, TUBGCP6, GEMIN5, PCBP2, BLM, NEDD1, DSP, RPS8, HSPA2, TUBB,
GRIN3B, TPR, HSP90AB1, EEF1G, RPLP0, RBBP7, NPM1, RTKN, TUBGCP5, ACACA, ANP32D, ZHX3, PBRM1, TUBGCP2, PRKAR2A, SMARCE1, SMAP2, NYNRIN, RUVBL2, NUMA1, CEP131, PAK2, TUBG1, TUBB6, HSPA6,
SMARCA5, RPS3, GIT2, HSPA8, NME7, EXOSC2, TUBGCP4, GEMIN4, HNRNPR, ARHGEF7, NDRG1, LMNA, SMN1, DDX17, PCBP1, TRIM47, TFAP4, PPFIA1, TOP2A, TUBGCP3, TUBB2A, ARHGEF6, RBBP4, HSPA1B, TUBA1C,
POLDIP3, PRDX1, TUBG2, RACGAP1, NAT10, HNRNPU, KIFC1, PPFIA2, RFC4, VIM, PPP2R1A, FLNA, KIF23, PCMT1, TP53BP1, GIT1, HSPB1, TUBB4B, RFC3
